Organism: Homo sapiens
Source: MSigDB 2026.2.Hs, Human Phenotype Ontology

Members (54):
- TP63 (tumor protein p63)
- MID1 (midline 1)
- WNT9B (Wnt family member 9B)
- B3GLCT (beta 3-glucosyltransferase)
- ITGA8 (integrin subunit alpha 8)
- HYAL2 (hyaluronidase 2)
- SF3B4 (splicing factor 3b subunit 4)
- NECTIN1 (nectin cell adhesion molecule 1)
- KAT5 (lysine acetyltransferase 5)
- DDX59 (DEAD-box helicase 59)
- HOXD13 (homeobox D13)
- TAPT1 (transmembrane anterior posterior transformation 1)
- NBN (nibrin)
- WNT3 (Wnt family member 3)
- PTCH1 (patched 1)
- PTBP1 (polypyrimidine tract binding protein 1)
- TAF11 (TATA-box binding protein associated factor 11)
- PPP2R3C (protein phosphatase 2 regulatory subunit B''gamma)
- FZD2 (frizzled class receptor 2)
- SUMO1 (small ubiquitin like modifier 1)
- UGGT1 (UDP-glucose glycoprotein glucosyltransferase 1)
- HYLS1 (HYLS1 centriolar and ciliogenesis associated)
- AMOTL1 (angiomotin like 1)
- TBX4 (T-box transcription factor 4)
- PIGN (phosphatidylinositol glycan anchor biosynthesis class N)
- CHUK (component of inhibitor of nuclear factor kappa B kinase complex)
- CILK1 (ciliogenesis associated kinase 1)
- GFRA1 (GDNF family receptor alpha 1)
- GREB1L (GREB1 like retinoic acid receptor coactivator)
- SPOP (speckle type BTB/POZ protein)
- KIF7 (kinesin family member 7)
- MAU2 (MAU2 sister chromatid cohesion factor)
- IRF6 (interferon regulatory factor 6)
- SMPD4 (sphingomyelin phosphodiesterase 4)
- MSX1 (msh homeobox 1)
- CDH1 (cadherin 1)
- SIX3 (SIX homeobox 3)
- GLI2 (GLI family zinc finger 2)
- TFAP2A (transcription factor AP-2 alpha)
- DHRS3 (dehydrogenase/reductase 3)
- RAB5IF (RAB5 interacting factor)
- MED16 (mediator complex subunit 16)
- LRRC7 (leucine rich repeat containing 7)
- SMAD4 (SMAD family member 4)
- EXOC3L2 (exocyst complex component 3 like 2)
- GDF11 (growth differentiation factor 11)
- RET (ret proto-oncogene)
- FGF20 (fibroblast growth factor 20)
- GJA1 (gap junction protein alpha 1)
- RSPO2 (R-spondin 2)
- MED12 (mediator complex subunit 12)
- DHODH (dihydroorotate dehydrogenase (quinone))
- FGFR1 (fibroblast growth factor receptor 1)
- DLX4 (distal-less homeobox 4)

Set: HP_NON_MIDLINE_CLEFT_OF_THE_UPPER_LIP
Non-midline cleft of the upper lip. Clefting (gap or groove) of the upper lip affecting the lateral portions of the upper lip rather than the midline/median region. [https://orcid.org/0000-0002-0736-9199]
Exact source: HP:0100335
